ZKSCAN2 (zinc finger with KRAB and SCAN domains 2)
Homo sapiens, ChEA3 tissue library, lung

Content: genes co-expressed with the factor in samples of this tissue

Co-expressed genes (300):
NBPF1, ZNF112, ZNF629, PARG, MSH6, KDM1A, AC092835.2, SCN8A, DDN, PRIM2, ZFTA, DHX57, ZMYM4, CKAP5, COPG2, WRN, TUBA1B, MBLAC1, DNMBP, CDK8, SALL2, BMS1, XPO5, ZBTB39, RCN1,
RP11-27I1.4, UBFD1, HAND2, NCAPD3, CBX1, MFAP3, SMARCC1, DONSON, PABPC5, TAOK1, SMARCD1, POFUT1, FAM86FP, FXR1, CAPRIN1, GTF3C1, IPO5, CBX5, UBE2Q2P16, NONO, BEND3P3, STRIP1, ZFP41, EMC1, TRIM37,
CDC25A, ZNF205, UBE3C, POLR2B, ALX3, RPRD1A, MAZ, ZFP69B, DCTN5, PDPK2P, HNRNPU, ROBO1, ZSCAN23, TET1, PYY2, DDB1, PDCD11, ZNF512, ANAPC1, ZNF300, KDM4A, POLDIP2, TNKS, IGF2BP1, IPO9,
ZNF280C, MSH2, TP53BP1, TICRR, GPRASP2, LHX4, JADE3, NEURL4, RP11-145E5.5, FGD1, SLC6A17, LRP6, FOXD3, CEP170, TENM3, CACNA2D1, NOL10, ADGRA3, TLN2, AFG3L2, NPHP3-ACAD11, BTBD3, TEAD1, DVL2, CAND2,
TPBGL, EDRF1, NUP205, TMEM201, NUP153, NLGN1, EXOC6B, POLR1A, WDHD1, MAPK8IP1, FAF2, AC093724.2, RPTOR, TCF12, CRACD, LARS2, SKP2, TRPC4, RP11-182J1.14, FAM91A1, FAM171A2, RTTN, CTC-281F24.5, NEMP1, TMEM200C,
RP11-248C1.3, AC240274.1, CNOT1, FBXW8, CLSPN, ENHO, POLR3A, CENPO, CSPG4P13, CERS1, EZH2, DTL, MAP6D1, KRT8P46, CASP8AP2, CCNJ, RP11-551L14.8, CSNK1G1, AC243587.1, HMGN2P5, TMEM198, POLA1, FAM86HP, CCL27, EYA4,
TEX22, EDC4, QSOX2, FBXL19, CSTF3, DCUN1D2, KIF15, BEND3P1, LA16C-60H5.7, LNP1, CICP16, MAP1B, FARP2, GAPDHS, CSPG4P5, GSK3B, RNF123, PAICS, SLC38A3, KIFC1, HROB, CDK2, BAZ1B, SACS, ARMH4,
CTPS1, RP1-152L7.5, PARGP1, BMS1P4, WNK3, PRRC2A, DPY19L4, SNRNP200, CHD4, FANCG, ADAM21, RP11-385J1.3, ZNF174, PTPN11, SMARCA1, FAT1, SND1, AC010642.2, TCAF1, HOXD3, CTTNBP2NL, ZNF282, SMIM10L2B, TMED11P, RP11-815J4.6,
ZNF608, RGP1, MEX3A, SLC30A5, ALS2, PPM1E, GPRIN1, TTC36, PPAT, PCBP2P1, HLTF, TUBB, KNL1, URB2, RP11-15H20.8, CHAMP1, INCENP, SPINDOC, MAP4K3, INA, MTOR, SRSF1, BUB1B, SCAF8, SOCS4,
RP11-346J10.2, CPSF1P1, ATAD2, SCML2, OCRL, WASHC2FP, ZCCHC3, MTNAP1, ISL2, TBCE, DPYSL4, TASOR2, YTHDF3, TRIOBP, DNASE1L2, TDH, SCRN1, CROCCP2, MLEC, ASIC1, NCDN, RRP1B, MIB1, NUCLEOLIN, GPATCH2L,
ZNF711, CCDC150P1, PFN2, FADD, NUS1P2, RRM2, RBBP4P2, PCBP2, RP11-1280N14.3, CHD8, RPS6KC1, AC023908.1, KLC2, BRINP3, RP11-686G8.1, ETNK2, BMS1P7, ADAMTS3, RTL6, RP5-1065J22.4, C1QTNF3-AMACR, LINC02693, FAM171B, PRPF8, CLTC,
HEATR1, HOXA7, ZNRF2P2, ULK4P3, HNRNPAB, AC243790.1, CSPG4P11, RP11-752G15.4, MIER3, SMG8, PDPK1, SLC16A1, UHRF1, NCAPG2, SNX18P26, ZFP90, GLUD1P6, ORC1, MTCL2, LRRC37A15P, KLHL11, FAM168B, RP3-511B24.5, ADAM22, RBFOX2
